Organism: Homo sapiens
Source: HGNC gene groups

Members (33):
MED6, MED22, CDK8, MED18, MED4, MED12, CDK19, MED26, MED15, MED10, MED21, MED7, MED16, MED20, MED12L, MED28, MED13L, MED31, MED13, MED25, MED11, MED27, CCNC, MED23, MED9,
MED19, MED8, MED1, MED24, MED30, MED17, MED29, MED14

Gene group: Mediator complex (MED)
Mediator is a multiprotein complex that functions as a transcriptional coactivator in all eukaryotes. It was discovered by Roger D. Kornberg, winner of the 2006 Nobel Prize in Chemistry. It is also referred to in scientific literature as the vitamin D receptor interacting protein ( DRIP ) coactivator complex and the thyroid hormone receptor-associated proteins ( TRAP ).  The mediator complex is required for the successful transcription of nearly all class II gene promoters in yeast. It works in the same manner in mammals. The human Mediator complex has 31+ subunits and is 1.2 MDa in size. Its large surface area provides great potential for protein–protein interaction, even though its sequences do not contain many predicted functional domains. Mediator has been shown to associate with general transcription factors, as well as RNA polymerase II, and is essential for activator-dependent transcription. It has also been demonstrated that the Mediator complex is involved in activator-independent transcription, implying that it may provide a fundamental control of the formation of the initiation complex. Mediator functions as a coactivator and binds to the C-terminal domain of RNA polymerase II holoenzyme, acting as a bridge between this enzyme and transcription factors. References: PMID:24550107.
Identifier: HGNC group 1061
